# Regulation Of Gene Expression In Beta Cells R-HSA-210745

Organism: Homo sapiens
Source: Enrichr library Reactome 2022
Set type: genes taking part in a curated pathway
Resource: https://reactome.org/download-data

Genes (20):
- FOXO1 (forkhead box O1)
- NKX2-2 (NK2 homeobox 2)
- PAX6 (paired box 6)
- AKT3 (AKT serine/threonine kinase 3)
- FOXA2 (forkhead box A2)
- INS (insulin)
- AKT2 (AKT serine/threonine kinase 2)
- HNF4G (hepatocyte nuclear factor 4 gamma)
- RFX6 (regulatory factor X6)
- SLC2A2 (solute carrier family 2 member 2)
- NEUROD1 (neuronal differentiation 1)
- FOXA3 (forkhead box A3)
- AKT1 (AKT serine/threonine kinase 1)
- NKX6-1 (NK6 homeobox 1)
- MAP4K2 (mitogen-activated protein kinase kinase kinase kinase 2)
- PKLR (pyruvate kinase L/R)
- IAPP (islet amyloid polypeptide)
- HNF1A (HNF1 homeobox A)
- PDHX (pyruvate dehydrogenase complex component X)
- MAFA (MAF bZIP transcription factor A)
